Organism: Homo sapiens
Source: miEAA, miRTarBase mature

microRNAs (101):
hsa-miR-6891-5p hsa-miR-16-5p hsa-miR-1292-3p hsa-miR-4722-3p hsa-miR-1976 hsa-miR-429 hsa-miR-26b-5p hsa-miR-4434 hsa-miR-4793-3p hsa-miR-4516 hsa-miR-3116 hsa-miR-6512-3p hsa-miR-6720-5p hsa-miR-766-3p hsa-miR-6888-3p hsa-miR-6890-3p hsa-miR-5192 hsa-miR-3664-3p hsa-miR-6746-5p hsa-miR-4279 hsa-miR-5703 hsa-miR-548ah-3p hsa-miR-4722-5p hsa-miR-6778-3p hsa-miR-6788-5p
hsa-miR-7703 hsa-miR-510-5p hsa-miR-548ae-3p hsa-miR-1257 hsa-miR-4638-3p hsa-miR-8084 hsa-miR-150-5p hsa-miR-200c-3p hsa-miR-455-3p hsa-miR-562 hsa-miR-1206 hsa-miR-6849-3p hsa-miR-4634 hsa-miR-4638-5p hsa-miR-30c-1-3p hsa-miR-548am-3p hsa-miR-3120-5p hsa-miR-3192-5p hsa-miR-6736-5p hsa-miR-512-5p hsa-miR-665 hsa-miR-200b-3p hsa-miR-142-3p hsa-miR-4768-3p hsa-miR-940
hsa-miR-8085 hsa-miR-7851-3p hsa-miR-4478 hsa-miR-542-3p hsa-miR-6893-5p hsa-miR-548x-3p hsa-miR-4252 hsa-miR-6796-3p hsa-miR-1827 hsa-miR-15a-5p hsa-miR-369-3p hsa-miR-6516-5p hsa-miR-3173-3p hsa-miR-6747-3p hsa-miR-3919 hsa-miR-548aq-3p hsa-miR-3611 hsa-miR-6878-5p hsa-miR-6731-5p hsa-miR-4701-3p hsa-miR-4533 hsa-miR-6808-5p hsa-miR-6741-3p hsa-miR-6770-5p hsa-miR-6727-3p
hsa-miR-4255 hsa-miR-30c-2-3p hsa-miR-4695-5p hsa-miR-4284 hsa-miR-452-3p hsa-miR-5582-3p hsa-miR-1247-3p hsa-miR-3929 hsa-miR-548j-3p hsa-miR-6814-5p hsa-miR-6086 hsa-miR-302a-5p hsa-miR-2276-3p hsa-miR-1262 hsa-miR-548aj-3p hsa-miR-5697 hsa-miR-377-5p hsa-miR-7160-5p hsa-miR-122b-5p hsa-miR-4649-3p hsa-miR-1307-3p hsa-miR-3529-3p hsa-miR-5690 hsa-miR-490-3p hsa-miR-1304-3p
hsa-miR-124-3p

microRNA set: CDC14B
